# NONHSAG039294

Organism: Homo sapiens
Source: miEAA, NPInter mature

microRNAs (6):
hsa-miR-212-5p, hsa-miR-22-3p, hsa-miR-221-3p, hsa-miR-362-5p, hsa-miR-489-3p, hsa-miR-500b-5p
